Pathway: Venlafaxine Metabolism Pathway
Species: Rattus norvegicus
Database: PathWhiz, Enrichment Map gene sets
Identifier: PW000612
Note: members projected from human orthologs

Genes (4):
- Abcb1a (ATP binding cassette subfamily B member 1A)
- Cyp2d4 (cytochrome P450, family 2, subfamily d, polypeptide 4)
- Slc6a2 (solute carrier family 6 member 2)
- Slc6a4 (solute carrier family 6 member 4)
